Gene set: Lung v1-L2-Capillary
Species: Homo sapiens
Database: Enrichr library Azimuth 2023
Set type: marker genes of a cell type
Resource: https://azimuth.hubmapconsortium.org/

Genes (9):
CD81, PODXL, RAMP3, IL7R, BTNL9, ATP6V0B, EPAS1, THBD, CDH5
